C-type glycerophospholipase activity
Xenopus tropicalis, Gene Ontology annotations

A glycerophospholipase activity that cleaves the first phosphodiester bond between the phosphate and glycerol, producing a mono- or a diacylglycerol, depending on whether the substrate is a lysoglycerophospholipid or a glycerophospholipid.

Identifier: GO:0004629
Synonyms: C-type phospholipase activity; phospholipase C activity
Parent terms: is a glycerophospholipase activity; is a phosphoric diester hydrolase activity
Child terms with annotated genes: phosphatidylinositol-4,5-bisphosphate phospholipase C activity (17); phosphatidylcholine phospholipase C activity (1)
Aspect: molecular function
Evidence codes: IEA electronic annotation

Genes annotated directly (3):
- plch1 (phospholipase C eta 1): enables, IEA
- plch2 (phospholipase C eta 2): enables, IEA
- plcb2 (phospholipase C beta 2): enables, IEA

Further genes annotated to more specific terms (15):
plcl1 plcd4 LOC100488276 plcb1 plce1 plcd1 plcg2 LOC100496658 gdpd5 plcb4 plcg1 plcb3 plcd3 plcl2 smpd1
